Organism: Xenopus laevis
Source: Alliance of Genome Resources disease annotations
Evidence codes: IEA electronic annotation

Associated genes (1):
- itgav.L (integrin subunit alpha V L homeolog): implicated via orthology, IEA based on ITGAV (Hsa)

Disease: immune dysregulation, neurodevelopmental defects, and colitis
A physical disorder characterized by eye and brain abnormalities, inflammatory bowel disease, immune dysregulation, and other developmental issues that has material basis in homozygous or compound heterozygous mutation in the ITGAV gene on chromosome 2q32.
Identifier: DOID:0070720
Synonyms: IDNDC
Parent terms: is a autosomal recessive disease; is a physical disorder
